autosomal dominant tubulointerstitial kidney disease 2
Rattus norvegicus, Rat Genome Database disease ontology annotations

An autosomal dominant tubulointerstitial kidney disease characterized by adult onset of impaired renal function and salt wasting resulting in chronic renal insufficiency and end-stage renal failure by the sixth decade that has material basis in eterozygous mutation in the MUC1 gene on chromosome 1q22.

Identifier: DOID:0061118
Synonyms: ADMCKD1; ADTKD2; AUTOSOMAL DOMINANT MEDULLARY CYSTIC KIDNEY DISEASE WITH OR WITHOUT HYPERURICEMIA; MCKD1; medullary cystic kidney disease 1; medullary cystic kidney disease, autosomal dominant
Parent terms: is a autosomal dominant tubulointerstitial kidney disease
Evidence codes: ISO sequence orthology

Genes annotated directly (3):
- Hnf1b (HNF1 homeobox B): ISO from ClinVar PMID:12148114
- Muc1 (mucin 1, cell surface associated): ISO from OMIM; ISO from CTD PMID:23396133; ISO PMID:23396133; 1 more
- Umod (uromodulin): ISO from ClinVar PMID:20172860
